# Diamond-Blackfan anemia 11

Organism: Xenopus laevis
Source: Alliance of Genome Resources disease annotations
Evidence codes: IEA electronic annotation

A Diamond-Blackfan anemia that has material basis in heterozygous mutation in the RPL26 gene on chromosome 17p13.1.

Associated genes (2):
- rpl26l1.L (ribosomal protein L26 like 1 L homeolog): implicated via orthology, IEA based on RPL26 (Hsa)
- rpl26l1.S (ribosomal protein L26 like 1 S homeolog): implicated via orthology, IEA based on RPL26 (Hsa)

Identifier: DOID:0111892
Synonyms: DBA11; RPL26-related Diamond-Blackfan anemia
Parent terms: is a autosomal dominant disease; is a Diamond-Blackfan anemia
